# PYROGALLOL

Organism: Homo sapiens
Source: Probes & Drugs

Targets (23):
- CDK2 (cyclin dependent kinase 2): biochemical pActivity 5.11
- ALDH1A1 (aldehyde dehydrogenase 1 family member A1): biochemical pActivity 5.82
- FYN (FYN proto-oncogene, Src family tyrosine kinase): cellular pActivity 6.0
- LUXP: biochemical pActivity 5.7
- CA2 (carbonic anhydrase 2): inhibitor; biochemical pActivity 6.27
- ADAMTS4 (ADAM metallopeptidase with thrombospondin type 1 motif 4): biochemical pActivity 5.2
- MMP8 (matrix metallopeptidase 8): biochemical pActivity 5.35
- MMP12 (matrix metallopeptidase 12): biochemical pActivity 5.69
- CA6 (carbonic anhydrase 6): biochemical pActivity 6.28
- CA4 (carbonic anhydrase 4): biochemical pActivity 6.31
- TDP1 (tyrosyl-DNA phosphodiesterase 1): biochemical pActivity 7.06
- HSD17B10 (hydroxysteroid 17-beta dehydrogenase 10): biochemical pActivity 6.2
- EGFR (epidermal growth factor receptor): cellular pActivity 5.91
- MMP2 (matrix metallopeptidase 2): biochemical pActivity 5.41
- LMNA (lamin A/C): biochemical pActivity 4.85
- RECQL (RecQ like helicase): biochemical pActivity 5.2
- MMP9 (matrix metallopeptidase 9): biochemical pActivity 5.15
- P4HA1 (prolyl 4-hydroxylase subunit alpha 1): biochemical pActivity 4.52
- ADAMTS5 (ADAM metallopeptidase with thrombospondin type 1 motif 5): biochemical pActivity 5.44
- FFP: biochemical pActivity 4.4
- ALOX15 (arachidonate 15-lipoxygenase): biochemical pActivity 4.9
- HPGD (15-hydroxyprostaglandin dehydrogenase): biochemical pActivity 5.0
- CA1 (carbonic anhydrase 1): biochemical pActivity 5.13
